# GOBP_REGULATION_OF_PROTEASOMAL_PROTEIN_CATABOLIC_PROCESS

Organism: Mus musculus
Source: MSigDB 2026.2.Mm, GO biological process

regulation of proteasomal protein catabolic process

Members (217):
Akt1, Alad, Apoe, Aqp11, Araf, Atg7, Atxn3, Aurka, Axin1, Axin2, Bag2, Bag5, Bag6, Bbs7, Bcap31, Btrc, Caml, Cav1, Cbfa2t3, Cbx4, Ccar2, Ccdc6, Cdc20, Cdc20b, Chfr,
Clec16a, Clu, Commd1, Cop1, Csnk1a1, Csnk1d, Csnk1e, Csnk2a2, Csnk2b, Dab2, Dab2ip, Dda1, Ddrgk1, Desi1, Det1, Dlgap1, Dnaaf4, Dnajb2, Dvl1, Ecscr, Eif3h, Epm2a, F8a, Fbxo22, Fbxo32,
Fbxo38, Fbxw7, Fbxw8, Fhit, Fmr1, Foxf2, Fzr1, Gabarap, Gabarapl2, Gba1, Gclc, Gipc1, Glmn, Gna12, Gpx1, Gsk3a, Gsk3b, Hamp, Hamp2, Herpud1, Hfe, Hsp90ab1, Hspa1a, Hspa1b, Hspbp1,
Igf2bp2, Il33, Kat2a, Kcne2, Klhl40, Lamp3, Lrrk2, Map1a, Mapk3, Mapk8, Mapk9, Marchf7, Mdm2, Mtm1, Mtor, N4bp1, Neurl3, Nfe2l1, Nkd2, Nop53, Nub1, Nudt15, Nupr1, Oaz1, Ogt,
Ophn1, Osbpl7, Pabir1, Pabir2, Pabpn1l, Paqr3, Park7, Pbk, Phf20l1, Pias1, Pithd1, Pkd1, Plk1, Plk2, Plk3, Ppef1, Prickle1, Prkaca, Prkcg, Prkn, Psen1, Psen2, Psma1, Psma2, Psma3,
Psma4, Psma5, Psma6, Psma7, Psmb1, Psmb2, Psmb3, Psmb4, Psmb5, Psmb6, Psmb7, Psmd10, Psmd14, Psme1, Psme2, Psme3, Psme3ip1, Psmf1, Rack1, Rad23a, Rad23b, Rbx1, Rchy1, Rhbdf1, Rnf180,
Rnf185, Rnf40, Rnft1, Rnft2, Rpl11, Rybp, Sco1, Senp1, Set, Sgta, Sh3rf2, Shh, Sik2, Sirt1, Sirt2, Sirt6, Smarcc1, Socs4, Socs5, Stk33, Stub1, Styx, Sumo1, Sumo2, Svip,
Taf9, Tlk2, Tmem259, Tmem67, Tmf1, Tmtc3, Tmx1, Trem2, Trf, Trib1, Trib2, Trib3, Trim39, Ttc36, Ubb, Ube2k, Ube2v2, Ubqln1, Ubqln2, Ubqln4, Ubxn1, Ubxn2a, Uchl5, Ufl1, Usp13,
Usp14, Usp19, Usp25, Usp26, Usp38, Usp5, Usp7, Usp9x, Vcp, Wac, Wnt10b, Xbp1, Xpo1, Zer1, Zfand2a, Zfp418, Zyg11b

Exact source: GO:0061136
